# prenylcysteine oxidase activity

Organism: Arabidopsis thaliana
Source: Gene Ontology annotations
Aspect: molecular function
Evidence codes: IBA biological aspect of ancestor; IDA direct assay; IEA electronic annotation

Catalysis of the reaction: S-prenyl-L-cysteine + O2 + H2O = a prenal + L-cysteine + H2O2.

Genes annotated directly (1):
- FCLY (farnesylcysteine lyase): enables, IDA PMID:17425716; IEA; IBA

Identifier: GO:0001735
Parent terms: is a oxidoreductase activity, acting on a sulfur group of donors, oxygen as acceptor
Child terms with annotated genes: farnesylcysteine lyase activity (1)
